Organism: Drosophila melanogaster
Source: FlyBase phenotype annotations (phenotypic class, or the anatomical structure affected)

Genes whose perturbation gives this phenotype (1):
- Egfr (Epidermal growth factor receptor): Egfr<f7> PMID:28306127; Egfr<top-CA> PMID:28306127

Phenotype: posterior dorsal histoblast nest abdominal 5
Bilaterally-paired histoblast nest found in the epidermis of abdominal segment 5. This nest is found in a posterior dorsal position and contains approximately 6 cells.
Identifier: FBbt:00001814
Parent terms: is a posterior dorsal histoblast nest abdominal; part of larval abdominal segment 5
